microRNA set: RRAS
Species: Homo sapiens
Database: miEAA, miRTarBase mature

microRNAs (16):
- hsa-miR-124-3p
- hsa-miR-1245b-3p
- hsa-miR-1295b-5p
- hsa-miR-1304-5p
- hsa-miR-1912-3p
- hsa-miR-24-3p
- hsa-miR-2467-5p
- hsa-miR-3188
- hsa-miR-34a-5p
- hsa-miR-3915
- hsa-miR-3928-3p
- hsa-miR-3975
- hsa-miR-449a
- hsa-miR-485-5p
- hsa-miR-6765-5p
- hsa-miR-6884-5p
